asthma
Homo sapiens, DISEASES (Jensen lab), knowledge channel; confidence from 1 to 5

A bronchial disease that is characterized by chronic inflammation and narrowing of the airways, which is caused by a combination of environmental and genetic factors. The disease has symptom recurring periods of wheezing (a whistling sound while breathing), has symptom chest tightness, has symptom shortness of breath, has symptom mucus production and has symptom coughing.

Identifier: DOID:2841
Synonyms: AS1; asthmas; bronchial asthma
Parent terms: is a respiratory allergy; is a bronchial disease; is a obstructive lung disease

Genes annotated directly: confidence 4, UniProtKB-KW (12):
ADAM33, CDHR3, CHI3L1, DENND1B, DPP10, IRAK3, MUC7, NPSR1, ORMDL3, PLA2G7, PTGDR, TBX21
